Organism: Homo sapiens
Source: miEAA, miRTarBase mature

microRNAs (2):
- hsa-miR-218-5p
- hsa-miR-335-5p

microRNA set: TSPOAP1
